# RP1-59D14.3

Organism: Homo sapiens
Source: miEAA, NPInter precursor

microRNAs (2):
- hsa-mir-194-2
- hsa-mir-24-1
